Human coxsackievirus A16 (strain G-10): curated Gene Ontology annotations
Source: UniProt-GOA
Evidence codes: ISS sequence or structural similarity

positive stranded viral RNA replication (biological process, GO:0039690)
- Q65900 (Genome polyprotein): involved in, ISS

symbiont-mediated activation of host autophagy (biological process, GO:0039520)
- Q65900: involved in, ISS

symbiont-mediated suppression of host mRNA export from nucleus (biological process, GO:0039522)
- Q65900: involved in, ISS

symbiont-mediated suppression of host translation initiation (biological process, GO:0039606)
- Q65900: involved in, ISS

ribonucleoside triphosphate phosphatase activity (molecular function, GO:0017111)
- Q65900: enables, ISS

host cell cytoplasm (cellular component, GO:0030430)
- Q65900: located in, ISS

host cell nucleus (cellular component, GO:0042025)
- Q65900: located in, ISS
